GO term: pyruvate transmembrane transport
Species: Mus musculus
Database: Gene Ontology annotations
Description: The directed movement of pyruvate across a membrane.
Identifier: GO:1901475
Synonyms: pyruvate membrane transport
Parent terms: is a pyruvate transport; is a carboxylic acid transmembrane transport
Child terms with annotated genes: pyruvate import into mitochondria (3)
Aspect: biological process
Evidence codes: IEA electronic annotation; ISO sequence orthology; ISS sequence or structural similarity

Genes annotated directly (4):
- Slc16a1 (solute carrier family 16 (monocarboxylic acid transporters), member 1): involved in, ISS; ISO; IEA
- Slc16a11 (solute carrier family 16 (monocarboxylic acid transporters), member 11): involved in, IEA
- Slc16a3 (solute carrier family 16 (monocarboxylic acid transporters), member 3): involved in, ISS; IEA; ISO
- Slc16a7 (solute carrier family 16 (monocarboxylic acid transporters), member 7): involved in, ISS; IEA; ISO

Further genes annotated to more specific terms (3):
- Mpc1 (mitochondrial pyruvate carrier 1)
- Mpc1l (mitochondrial pyruvate carrier 1 like)
- Mpc2 (mitochondrial pyruvate carrier 2)
